decreased Tf body formation
Schizosaccharomyces pombe, PomBase single-locus phenotype annotations

A cellular process phenotype observed in the vegetative growth phase of the life cycle in which nuclear chromatin organization is abnormal, such that regions containing transposons (Tf2 elements) are physically clustered to a lower extent than normal.

Identifier: FYPO:0005545
Synonyms: decreased clustering of Tf2 bodies; decreased Tf body formation during vegetative growth; decreased Tf clustering; decreased Tf2 body formation; reduced Tf body formation
Parent terms: is a abnormal chromatin organization during vegetative growth

Genes whose perturbation gives this phenotype (7):
- cbp1 (ARS-binding protein Cbp1): cbp1delta (deletion, microscopy) PMID:23084836
- clr6 (class 1 histone deacetylase Clr6): clr6-1 (amino_acid_mutation, Not assayed or wild type, Other) PMID:23084836
- cut14 (condensin complex SMC subunit Smc2): cut14-208 (amino_acid_mutation, Not assayed or wild type, microscopy) PMID:23084836
- hst4 (histone deacetylase, Sirtuin family, NAD-dependent Hst4): hst4delta (deletion, Other) PMID:23084836
- pku70 (Ku domain protein Pku70): pku70delta (deletion, microscopy) PMID:23084836
- pku80 (Ku domain protein Pku80): pku80delta (deletion, microscopy) PMID:23084836
- sre1 (transcription factor Sre1): sre1-N (partial_amino_acid_deletion, Not assayed or wild type, microscopy) PMID:27343236
